Organism: Homo sapiens
Source: Harmonizome dataset GO Biological Process Annotations 2025
Set type: biological process
Association: gene-biological process associations from curated gene annotations
Measurement: association by literature curation

Genes (13):
- CPB2 (carboxypeptidase B2)
- FGA (fibrinogen alpha chain)
- FGB (fibrinogen beta chain)
- FGG (fibrinogen gamma chain)
- GP1BA (glycoprotein Ib platelet subunit alpha)
- KRT1 (keratin 1)
- PLAT (plasminogen activator, tissue type)
- PLAU (plasminogen activator, urokinase)
- PLG (plasminogen)
- SERPINB2 (serpin family B member 2)
- SERPINE1 (serpin family E member 1)
- SERPINF2 (serpin family F member 2)
- TTF2 (transcription termination factor 2)

Gene list: fibrinolysis
A process that solubilizes fibrin in the bloodstream of a multicellular organism, chiefly by the proteolytic action of plasmin. (Gene Ontology, GO_0042730)
Link: http://amigo.geneontology.org/amigo/term/GO:0042730
